# Sine scleroderma

Organism: Homo sapiens
Source: Enrichr library Rare Diseases AutoRIF Gene Lists
Set type: genes associated with a disease
Resource: https://amp.pharm.mssm.edu/geneshot/

Genes (21):
ABR, ACE, ACR, ADAMTS13, BAD, CSK, EXOSC10, HCRT, HLA-A, HLA-B, HLA-C, HLA-DQB1, HLA-DRB1, MAL, MOK, MSC, MSN, PAH, SRC, SSB, SYK
